Organism: Mus musculus (genes given as human orthologs)
Source: Harmonizome dataset Allen Brain Atlas Adult Mouse Brain Tissue Gene Expression Profiles
Set type: tissue
Association: gene-tissue associations by differential expression of gene across tissues
Measurement: gene expression by in situ hybridization

High expression (826):
MBTPS2, OFD1, TMX2, PDSS2, OR51D1, HCRTR2, PDZK1, PARG, C8orf74, GTF3A, NUP62, ELOVL1, NHLRC2, KCNK9, MOCS2, RNFT2, PSMA7, PREPL, SLC2A2, MFN2, FAM162A, LOC100129924, UBQLN3, ITGA2, DSTN,
IRF7, TMEM135, ANKRD28, DNAJC5B, PDCD6, HAPLN2, SNX22, DDX42, UBE3C, GPR75, TEKT4, ISG20, OTX1, BICD2, KRT40, HEATR3, THOC5, MTMR2, SGSM3, DUSP13B, ISCU, ADIPOR2, ALDOC, TRAPPC8, HSPA9,
DNAJC5G, MANEA, PAQR8, MCOLN1, PRELP, AURKA, MAP1LC3B, ITPRIP, TCF19, ASB14, APLP1, EXTL2, PYGB, CRIPT, ACP6, TMEM260, ANAPC2, COA3, PFDN1, CAPZA3, SYN3, SETDB1, EPS15L1, ZNF639, ARL14,
PCYOX1, OR13A1, PUS7, NRBP1, MRPL46, MORF4L1, NPLOC4, NME5, SUDS3, PPM1A, RAG2, PRPF18, MTREX, GLRB, PNP, SACM1L, PRR16, KIF1A, VSX2, PLP1, MAP1LC3A, APCS, UBXN11, MMP19, COL13A1,
SELENOI, ATP8A2, MARCHF5, COQ9, SLC35A3, LONP1, GLS2, PCSK7, MROH1, SLC25A5, ZWINT, NINL, MAST4, SFN, CCDC61, TEDC2, NSUN6, AKAP8, STAM, RTL8B, SCN8A, EIF3J, RIC3, HSPD1, ART3,
SDR39U1, SUPT4H1, ARTN, AOC2, CCT3, IQCH, UGCG, CPAP, FGFR4, NEK9, PDLIM2, UBE2N, GARS1, DET1, RTL5, UGT8, PSEN1, GPR37, MEPE, YARS1, ABCC5, P2RY14, MAP2K7, THTPA, ATP6V1B2,
FGGY, PLXNA3, PPIP5K2, GOT1, ZNF397, ZNF616, TSHZ2, TIGAR, MMAA, PSMD12, MVB12A, PSME3IP1, TUBGCP6, SRFBP1, UBQLN1, MAP2K3, LY96, AGPAT3, DMAC2, ACBD5, DTD1, CMPK2, FMO5, SENP5, MYO1D,
BABAM1, CCDC32, AASDHPPT, ABHD17A, NOBOX, SMS, AICDA, MCF2, AARD, THUMPD2, PSMD14, PHB2, CDC50A, EDIL3, SLCO3A1, UTP3, BIVM, MICOS10, PHF20, APLP2, TMCO1, FAU, RNF217, PCYT1B, MYRF,
PDCL3, EDEM1, FOLR2, FBXO33, GJB1, MYH7, IL7R, IFNGR1, NDE1, ATP5MF, GET4, ERMP1, TRMU, ETFA, UHMK1, CDR2L, LDAH, OCIAD1, USP42, PNRC1, SERAC1, ETFRF1, APOBR, TAS2R7, CDC25A,
SLC38A2, PSMC1, ATP6V0A1, KCNA2, SPAST, ATMIN, TNK2, EIF4E2, RMND5A, GAS2L1, CATSPER2, WARS1, SCN1A, BCL2L1, MECR, C1QTNF3, ALG1, M6PR, HECTD1, SERINC3, DMRT3, TRAPPC1, TSSC4, LDLR, ESYT1,
MRPL4, SNX6, AMD1, TMF1, DYNC1I1, PBX1, MTOR, ERICH6, NUDT12, PLK1, EPPIN, TTC1, PLAAT5, MAGEE1, FGFR2, HARS1, ZNF622, TRAT1, TCP11L1, NDUFB5, FIG4, MINAR1, SACK1E, NEURL4, FOXF1,
OLIG3, CSTB, PAQR4, LETM1, PARP16, EXOC6B, MSTO1, DNAJB7, ANKRD55, TWNK, KIFC3, LRRC49, DDX1, ALX1, SPMAP2, CNOT1, TMEM41B, MAB21L2, KISS1, ABCC2, CAPZA1, SNX32, GUCY1A2, SF3A3, FAM209B,
NFS1, MDGA1, SOX6, SLC45A2, USP33, PDE6D, CRP, HPN, AWAT1, LNPK, SLC25A11, SLAIN1, LYRM4, PPP1R3F, TIMM23, TBC1D15, CPSF2, EMD, PRPF4, XCL1, CRYAB, TTBK2, ZNF112, ANGPTL1, MED19,
SEMA3A, GORASP2, RRM1, CLEC4D, NAP1L2, PSMB2, DGKE, SIK3, GLYAT, MAPK13, SGO1, PRKN, ADSS2, PADI1, ANKRD35, ZNF454, RIPOR3, RAVER1, PDE7A, NOM1, NIPA1, ANTKMT, TMEM185A, MIX23, GREM2,
MUSK, SMAP2, NDUFA9, TM9SF4, EXOG, MGAT4B, PPP1R3A, F10, PIP4P2, PARPBP, NHS, EFCAB14, HSPB1, HS1BP3, MRGPRX2, LEPROTL1, CIMAP1A, LYPLA1, BMPR1B, SHOX2, NEDD1, SALL1, LRP2BP, IDE, SEPTIN4,
EIF1AY, PTDSS1, FBXO27, COPB2, MAPK6, TPPP2, SLC39A13, DENND3, PSMD5, SLC34A1, ATP9B, LEPROT, B3GAT3, BAP1, ERGIC1, MAP1B, NDUFA8, DNAJA1, DTL, RNF115, CLPTM1L, SPATC1L, PPIL1, S1PR3, PLOD1,
MAPK12, TASL, COPA, CCNE1, ZMAT3, LDHD, FAM124B, IER3IP1, PDSS1, SERINC5, DCTN4, GGN, CEP43, TMEM132C, ADAM23, RAF1, DCAF8, SPINT4, FCF1, USP19, DFFB, FBXW8, FBXO28, ZNF341, CCDC124,
RDX, CYTH2, P4HTM, PRMT7, SLC12A6, POP5, KPNA1, RUNX1, VDAC3, DGAT1, RGSL1, SNRPD3, POLH, COG5, SLBP, H1-8, TMPRSS11F, GRSF1, OR10C1, SIRT2, BIRC6, TUBA3E, SLC25A12, DENND5A, TRAPPC3L,
ASCC1, GPR141, RPL3L, DYNC1LI2, YIF1A, PTPN18, YWHAE, LAMP1, FGF1, HSPH1, MC4R, JKAMP, NUDT22, SCRN3, TSPO, MSANTD4, HCN2, C1orf216, DTNBP1, RNF128, POLR2B, SLC38A4, SLC5A1, TYMP, GRK2,
SLIRP, MDH1, DNTTIP2, CARMIL2, SYT3, AGTPBP1, DYNLT3, NDUFAF2, TRIM56, NOC3L, GPR137, WDR45, ZNF691, UFC1, ZFP2, CIAO1, RPL31, RBM28, PDIK1L, ATG5, ARFGEF2, CORIN, PLBD2, ACTB, DMBT1,
CLASP1, NAA50, UBA3, PSMD13, ZC3H12C, ATP5IF1, SMIM3, MYRFL, FEZ1, SLC38A12, STARD10, UTP15, UTP14A, FAM120B, RRAGC, CADM4, TRIP11, TAFA5, HDHD3, PPP1R13B, ZFYVE16, MED8, TIMM22, DHRS13, FASTK,
MPC2, EPS8L1, PKHD1L1, DMP1, ODR4, REM1, KIF5B, PSMF1, EMILIN3, ACAD11, SEC24C, VSNL1, LNX1, STEAP2, WASHC5, LRRIQ4, PRDM2, EMC8, GARIN1B, CLDN22, NDRG3, EVA1B, ACSM5, SDCBP, SUPT3H,
ALOX5, VPS18, BICD1, TMEM63A, PAM16, HAX1, POLDIP2, BSCL2, COX7B, CISD3, RHOQ, MGAM, ZNF770, ENPP4, GPHN, DENND6A, PNPLA7, PDZD7, WDR36, CLCN6, ATL3, PLCD4, EIF4EBP3, SIGLEC8, ESD,
FXR1, ARMCX5, RNF6, ANKRD22, CTRL, TSPAN17, CDC42BPG, RCC2, ZBTB41, TALDO1, FARSB, NDUFA2, NDUFA6, PSAT1, TSPAN32, CD320, IHO1, GAB1, MRPL22, WDR7, PLCL1, MOB3B, SLC25A17, EIF5A2, CABLES2,
METAP1, KIF13B, NDUFA1, GTPBP3, RUVBL1, MTCH1, CCDC25, HECW1, PSMB1, NACC2, C2CD2, PKLR, MARCHF2, NAPSA, SORD, LRRC27, PLIN3, RNMT, GREB1L, MOV10L1, SRXN1, ATAD2, CCT5, MFSD12, ZC2HC1A,
EMP2, TLN1, FRS3, MUL1, RAB20, MAN1B1, FOXI1, KIRREL2, RIMKLA, ARHGAP28, HPS4, TTC9, MAST2, ARL2, SPATA7, KCNA1, PCNX3, CTBP1, SLC10A1, CEPT1, LAMTOR3, LAMA1, INPP5F, EOGT, MRPL45,
ZNF665, COX4I2, CYP27A1, VCPIP1, EIF5, CDH17, FNDC5, PGAM1, KLHDC8A, PDK3, PM20D2, NOL3, COPS5, KATNB1, HK1, ATP5MC3, STAU2, AHCYL1, CBX8, CEP162, SLC10A7, PCMTD1, ACADL, PARVA, SERPINF1,
NUDCD1, GABRA6, TMEM192, ATP5F1A, ABCD4, YTHDF1, CEP164, ASAH2, ACTR10, UCP3, KRT222, KCNH2, SNAPIN, HDDC2, RAB9A, PAX8, CDHR3, SOX9, STBD1, STC1, GMEB2, NPC1, COA4, LAPTM4B, DMBX1,
SEPTIN1, STK33, XPO4, TLE5, CLGN, ANLN, TERB1, PTBP2, SIGLEC9, ERAL1, TNFRSF21, RASGRP3, UNC80, SCAP, TMTC3, RBBP5, HECTD2, OTOS, CUL5, SGPL1, ANKRD34B, CD83, VAMP1, TRIM8, TTC39B,
TSPYL5, SOAT2, FKBP7, ELP3, ATP5MC1, ASB2, ENTPD2, KCNK7, TIMD4, LIMK2, PDE6B, TBATA, KCNC3, PAX2, CRTAC1, LRP12, DISP2, SLC25A37, CANT1, MRO, DISP1, TUBB1, SLC6A9, CYC1, DDX49,
PTGR2, NACC1, DOK1, RAB5A, RNF13, SYPL1, NCS1, KLHL25, DHX29, ERH, NPHP3, MOBP, TSC22D3, ORC3, SSR1, SLC39A9, CCDC38, CDK16, B3GALT5, TIGD4, DRG2, NSMAF, AGO1, NDUFB6, ATP5MK,
MTMR3, STAG3, PPP2R3C, C4orf17, SNTA1, SEPTIN7, EML4, RB1CC1, MAG, PIR, PHB1, TMEM243, MSH6, FA2H, EIF3D, ZNF106, CNNM1, BIN1, FNTB, LRAT, MRPS7, ZNF217, CAPNS1, HELQ, CELSR2,
DNAJC27, PKD2L1, GNS, TNFSF13B, TEX44, NDUFB2, ELF4, REEP5, WDR20, EEF1AKMT1, PRDM14, PEX14, UBL3, FITM2, PSMB6, AHNAK2, RET, RBM44, HSPA5, PLEKHB2, RAB11A, TRARG1, NOX1, ETNK1, TINF2,
UBA1

Low expression (604):
RGMB, MPIG6B, LECT2, CXCL17, HEG1, LSM1, LRRC32, CPT1B, GUCY2C, GPR3, FAM133B, SCAMP4, GPR26, FAM89A, CSTPP1, FCMR, LRRC2, POLE2, ANPEP, LCN12, USP30, CIC, MTG2, IDO2, TTC8,
SDS, C1orf56, TOM1, LRG1, BAZ1B, BORCS7, KLHL28, FAM32A, PLEKHF1, MFAP2, KY, LSM6, GATB, PCDHGC3, MEF2D, TMEM88, ERRFI1, SVBP, WDR45B, KALRN, AGFG1, LRRC42, ATF7IP, MPP2, GAS7,
ADAM12, NUP107, MARK3, POLR1D, OLR1, POMGNT1, KRT80, TEP1, SPMIP8, PRND, GRM8, MRI1, SSC5D, AGXT, SLC3A1, FGG, ISL2, SMTNL1, RAPGEFL1, LILRA5, IGFBP5, BKGD, SIX2, SCN5A, ALKBH4,
ESCO2, RBM8A, TPD52L3, CTSA, AGPAT1, FBLIM1, POGK, EFHB, NHERF1, CELF3, TRAM1, NCAN, RPL27, SLC30A2, PNISR, HEBP1, NOP16, TOP2B, OCEL1, PIGA, CAMK2A, FRMPD2, CASZ1, REEP3, AP1S2,
NCKAP5, CDCA3, ABCA8, SORCS2, PDZD11, ENPP1, PLA2G1B, LRFN4, NME3, PHTF2, CDC42SE1, SPMIP5, LRRC3B, MLF2, MAZ, OR4B1, GTF2A2, WDR83, MOXD1, MMP1, ARHGAP45, GDF6, SLC39A4, INTS13, DCTN2,
LIAT1, DNAJC17, FGD6, PTPN13, FAM131A, PLXNC1, PREX1, PCM1, UNC13B, TBC1D10A, TP53I11, NARF, SUZ12, RAI2, AUP1, KCNS2, EGR1, KCNN3, LACTB2, OSBPL10, UCP2, CSN3, TERT, DPPA5, NAT14,
GARIN5B, OXCT1, XRCC1, MAK16, CREB3L4, NR1I2, SPATA4, MALT1, ATXN1, TMC8, PARP8, ZNF777, C1RL, CCSAP, ESRP1, TMEM132D, FBH1, GPR39, CTPS2, DIMT1, WDR38, CACNG3, MINAR2, SERINC4, GPR156,
SMYD1, CDX1, EFNA1, SELENOO, CLBA1, HMG20A, GIMAP6, AADAT, SPATA2L, BRPF3, RSPH6A, GLIPR1L2, CASP3, TAOK1, SESN2, ARAF, ICAM2, HTRA3, CPPED1, ARHGAP33, FAM20A, FTSJ1, HTRA4, POLR1G, MED25,
CHTF8, LYRM2, TRAFD1, PPP1R3C, FILIP1L, SEC14L2, GPC3, GJA3, CDK7, CFAP410, AHR, NGEF, MATN4, PTH2R, POLR3H, CCDC159, ITK, SLC28A1, CDC42SE2, GFRA2, FAM167B, ZMYND11, HEY2, LRRC56, PDE8B,
RIPK1, RPL35, C9orf152, NXPH3, TIA1, BCAP29, PP2D1, JPH4, DGKH, SH3BP2, SNRNP70, CCDC110, SHISA5, CRYZL1, MTCL1, SUN5, B2M, AEBP2, ST8SIA2, COA5, PTK2, CDCA5, ARHGDIB, MECP2, PCDH20,
PLAT, F3, IQGAP3, TAGAP, TLCD4, GLOD4, HOXA10, GALK1, YIPF5, CTDSPL2, GNAI2, ZNF436, SMIM24, LOC728637, CIZ1, C5orf47, GRIN2B, GTF2E2, EEPD1, LHX9, SOBP, CYRIA, CIMIP6, SLC35F4, HPRT1,
RSL24D1, ICAM4, PRM3, GMPR2, TMEM37, MTX1, RHBDD2, METTL2A, MRC1, LHFPL4, SSBP4, RBM12, KCNIP3, MED30, NETO2, ANKLE2, EMILIN1, OR10P1, GATD1, RIMS2, RAB5B, DNAJB5, RUFY1, PPP1R26, PTPRZ1,
CFAP90, ETV4, U2AF2, DPP7, RNF135, ANKDD1B, DNASE2B, IFRD1, SOX14, TIPE2, FXN, FADD, NRAP, FNDC7, JADE1, NTN3, NAA15, BLNK, EIF4EBP1, A4GNT, MORC1, GGA1, ZGRF1, BSND, CIDEC,
SPON1, E2F7, HNRNPDL, EIF4EBP2, PDIA5, PEX6, EXOC3L2, THEM5, ENG, AP2S1, KCNK5, ZFP36, NSMCE4A, RNF144B, KIF24, ASIC2, MTMR12, B3GNT4, KCNJ9, PHF1, POFUT3, PCDHGA12, LDB1, CNBP, EPC2,
TMIE, E2F3, PCK2, RAC1, RAD21, RSPH4A, MOCS3, ELAPOR1, CXCR3, EXTL3, FBXL20, FOXP3, HMGCR, HHEX, MBOAT2, CHMP4C, ECE1, BFSP2, STK26, RGL2, BMP15, MS4A2, NXNL1, SACK1A, MCCC2,
C9orf78, RPTN, TEX13A, MAN2A2, PDXP, ARNT, CBX4, PARP10, STK11, FBXO4, CHN2, ID4, RNF10, RREB1, CDKN1B, MRPS17, SERPINE1, MAN2C1, FLII, ITM2C, KIT, VPS8, MSX2, SLC25A41, SYT1,
TWF1, KLHL40, FAM161B, DDO, PCDHGB5, MMP25, PSIP1, CHD1, TBC1D22B, SSR3, TROAP, DRC1, WFDC8, PDLIM4, FLOT1, TMED3, NADK, PPP1R17, SULT2B1, ECD, SSH1, CD151, CTDNEP1, RORB, FLNC,
NFE2, CAP2, KRAS, TCF4, CEP290, NADK2, THBD, H2BC18, USP27X, CIRBP, SEMA3F, MED13L, MIB2, OSGEP, KCTD13, CASK, CAMK2B, BSPRY, CENPT, CEBPD, KCTD2, SPATA32, FOXO1, TES, GRIN1,
ZGPAT, CD70, ZNF22, RNF25, MALSU1, ZC3H12A, NUB1, LCN2, RCN3, SMC2, PLCH2, ORC1, TPK1, CASTOR1, SCLY, LALBA, CRYBG1, UBE2W, ARPP21, PFN4, RARRES1, POLR3GL, EMSY, SIRPA, DDX17,
ARL13B, OR4Q3, IL31RA, NLRP6, SLC25A23, PLPPR4, CD200R1L, CCDC12, MAGI2, GDPD2, URI1, DIRAS2, PCED1B, PGPEP1, ANGEL1, CHRNG, HECA, IL2RA, SYNE1, FKBP14, ADAMTS9, CDK5R2, SH3D19, CHD3, LHX2,
MMP14, COL18A1, VIPAS39, COL23A1, IP6K3, GNAQ, GRXCR1, EIF3M, BROX, LUM, LSM11, PODN, CPT1C, FBXL3, NMD3, PNRC2, WIPI1, WDR91, CLPSL2, USP13, TMEM86A, CD79A, ARRDC5, HOXB1, SYNPR,
ALKBH8, SYNGAP1, PITX2, CTU1, MSC, DNAJA3, DGAT2, CLDN18, MAIP1, SRRM4, SDHAF2, ZNF281, EIF2AK1, RAB17, TM9SF1, MPRIP, ING4, ZNF471, CNPPD1, APOH, H2AC4, REV1, VOPP1, TMEM167B, RGS9,
AP3M2, AIDA, CAVIN1, SUB1, SIGLEC10, FBXL8, FANCD2, ELK4, NME8, ACOT2, CEP57L1, KBTBD4, PADI6, ITGA9, SLC30A1, PPIF, FBXO43, C15orf40, KIAA1191, SYPL2, CWC15, EYA1, WHR1, TXNDC11, TRRAP,
DVL2, PIK3R2, SIRT7, IGFBP4, SETD3, SLC23A1, MACC1, C21orf91, NUDT13, EGR3, HIPK1, USP2, CALHM2, POLR2D, GPR137C, MYBPH, RTN1, NCEH1, MANSC4, TCP1, NR2F1, RAMP3, PIK3CG, RNF180, RPE,
TDRD3, CCDC9, PAPOLA, TSPAN13

Gene set: Paragigantocellular reticular nucleus, dorsal part
